# autosomal recessive cutis laxa type IIC

Organism: Rattus norvegicus
Source: Alliance of Genome Resources disease annotations
Evidence codes: IEA electronic annotation

An autosomal recessive cutis laxa type II classic type characterized by cardiovascular involvement that has material basis in homozygous mutation in the ATP6V1E1 gene on chromosome 22q11.

Associated genes (1):
- Atp6v1e1 (ATPase H+ transporting V1 subunit E1): implicated via orthology, IEA based on ATP6V1E1 (Hsa)

Identifier: DOID:0070140
Synonyms: ARCL2C; AUTOSOMAL RECESSIVE CUTIS LAXA TYPE 2C
Parent terms: is a autosomal recessive cutis laxa type II classic type
